CEP19 (Homo sapiens): relations recorded in curated interaction databases

CEP19 interacts with ABLIM1 (IntAct/BioGRID) [PMID 26638075]; AGFG1 (BioGRID) [PMID 33961781]; AK4 (IntAct/BioGRID) [PMID 21988832]; ALDH3A2 (IntAct/BioGRID) [PMID 26638075]; ANAPC1 (IntAct/BioGRID) [PMID 26638075]; ANAPC15 (IntAct/BioGRID) [PMID 32296183]; ANKRD28 (IntAct/BioGRID) [PMID 26638075]; AP3D1 (IntAct/BioGRID) [PMID 26638075]; AP3M1 (IntAct/BioGRID) [PMID 26638075]; C4orf19 (IntAct/BioGRID) [PMID 32296183]; CALCOCO1 (IntAct/BioGRID) [PMID 25416956, 32296183]; CC2D1A (IntAct/BioGRID) [PMID 26638075]; CCDC102B (IntAct/BioGRID) [PMID 25416956, 32296183]; CCDC106 (IntAct/BioGRID) [PMID 32296183]; CCDC74A (IntAct/BioGRID) [PMID 32296183]; CCT7 (IntAct/BioGRID) [PMID 26638075]; CDC123 (IntAct/BioGRID) [PMID 26638075]; CDKN2D (BioGRID) [PMID 33961781]; CDR1 (IntAct/BioGRID) [PMID 32296183]; CEP170 (BioGRID) [PMID 28625565]; CEP192 (IntAct/BioGRID) [PMID 26638075]; CEP350 (IntAct/BioGRID) [PMID 26638075, 28625565, 33961781]; CEP43 (IntAct/BioGRID) [PMID 25416956, 26186194, 26638075, 28514442, 28625565, 32296183 and 1 more]; COPB2 (IntAct/BioGRID) [PMID 26638075]; CREB1 (BioGRID) [PMID 33961781].
CEP19 interacts with CREB3L2 (IntAct/BioGRID) [PMID 21988832]; CREB3L3 (IntAct/BioGRID) [PMID 32296183]; CRK (IntAct/BioGRID) [PMID 26638075]; DDIT4L (IntAct) [PMID 32296183]; DDX39A (BioGRID) [PMID 32393512]; DICER1 (IntAct/BioGRID) [PMID 26638075]; DLC1 (HPRD) [PMID 16189514]; DVL1 (IntAct/BioGRID) [PMID 26638075]; DVL2 (IntAct/BioGRID) [PMID 26638075]; DVL3 (IntAct/BioGRID) [PMID 26638075]; ECD (IntAct/BioGRID) [PMID 26638075]; EDC3 (IntAct/BioGRID) [PMID 26638075]; ELAC2 (IntAct/BioGRID) [PMID 26638075]; EVI5 (IntAct/BioGRID) [PMID 32296183]; FERMT2 (IntAct/BioGRID) [PMID 26638075]; FKBP3 (IntAct/BioGRID) [PMID 26638075]; FMN2 (BioGRID) [PMID 33961781]; FOXR1 (IntAct/BioGRID) [PMID 32296183]; GMEB2 (IntAct/BioGRID) [PMID 32296183]; GNL3 (IntAct/BioGRID) [PMID 26638075, 32296183]; GPATCH1 (IntAct/BioGRID) [PMID 26638075]; GPX1 (IntAct/BioGRID) [PMID 26638075]; GTF3C3 (IntAct/BioGRID) [PMID 26638075]; HBS1L (IntAct/BioGRID) [PMID 26638075]; HMGB2 (IntAct/BioGRID) [PMID 26638075].
CEP19 interacts with HNF4A (BIND) [PMID 14988562]; HSPB2 (IntAct/BioGRID) [PMID 32296183]; HSPB2-C11orf52 (BioGRID) [PMID 32296183]; ILKAP (IntAct/BioGRID) [PMID 26638075]; INTS9 (IntAct/BioGRID) [PMID 26638075]; IPO7 (IntAct/BioGRID) [PMID 26638075]; IPO9 (IntAct/BioGRID) [PMID 26638075]; KCTD12 (IntAct/BioGRID) [PMID 26638075]; KIAA1958 (IntAct/BioGRID) [PMID 25416956]; KIFAP3 (IntAct/BioGRID) [PMID 26638075]; KXD1 (IntAct/BioGRID/HPRD) [PMID 16189514, 25416956, 32296183]; LTV1 (IntAct/BioGRID) [PMID 26638075]; LYSMD2 (IntAct/BioGRID) [PMID 32296183]; MAPRE1 (IntAct/BioGRID) [PMID 26638075]; MCM3 (BioGRID) [PMID 33961781]; MCM5 (BioGRID) [PMID 33961781]; METTL3 (IntAct/BioGRID) [PMID 26638075]; MIX23 (IntAct/BioGRID) [PMID 30021884]; MRTFA (IntAct/BioGRID) [PMID 26638075]; MSH2 (IntAct/BioGRID) [PMID 26638075]; MSH6 (IntAct/BioGRID) [PMID 26638075]; MTMR6 (IntAct/BioGRID) [PMID 26638075]; MTR (IntAct/BioGRID) [PMID 26638075]; NCAPH (IntAct/BioGRID) [PMID 26638075]; NCBP3 (BioGRID) [PMID 33961781].
CEP19 interacts with NCK2 (IntAct/BioGRID) [PMID 26638075]; NDRG1 (BioGRID) [PMID 33961781]; NMT1 (IntAct/BioGRID) [PMID 26638075]; NOTO (IntAct/BioGRID) [PMID 32296183]; NT5C2 (IntAct/BioGRID) [PMID 26638075]; NUDT19 (IntAct/BioGRID) [PMID 26638075]; NVL (IntAct/BioGRID) [PMID 26638075]; OGA (IntAct/BioGRID) [PMID 26638075]; PAPSS2 (IntAct/BioGRID) [PMID 32296183]; PARD3 (IntAct/BioGRID) [PMID 26638075]; PDCD11 (BioGRID) [PMID 33961781]; PDCD4 (IntAct/BioGRID) [PMID 26638075]; PDLIM5 (IntAct/BioGRID) [PMID 26638075]; PES1 (IntAct/BioGRID) [PMID 30021884]; PEX13 (IntAct/BioGRID) [PMID 32296183]; PIBF1 (BioGRID) [PMID 32296183]; PICK1 (IntAct/BioGRID) [PMID 32296183]; PIK3R3 (IntAct/BioGRID) [PMID 25814554, 32296183]; PIN1 (IntAct/BioGRID) [PMID 26638075]; PIP4K2B (IntAct/BioGRID) [PMID 26638075]; PKHD1 (BioGRID) [PMID 26638075]; PKN2 (IntAct/BioGRID) [PMID 26638075]; PLEKHA1 (IntAct/BioGRID) [PMID 26638075]; PLEKHO1 (IntAct/BioGRID) [PMID 32296183]; PPP2R1A (BioGRID) [PMID 33961781].
CEP19 interacts with PPP2R1B (BioGRID) [PMID 33961781]; PPP2R3C (IntAct/BioGRID) [PMID 26638075, 33961781]; PPP6C (IntAct/BioGRID) [PMID 26638075]; PPP6R3 (IntAct/BioGRID) [PMID 26638075]; PRAP1 (IntAct/BioGRID) [PMID 32296183]; PRKAR1B (IntAct/BioGRID) [PMID 32296183]; PTPN23 (IntAct/BioGRID) [PMID 32296183]; PUS1 (IntAct/BioGRID) [PMID 26638075]; PWP2 (IntAct/BioGRID) [PMID 26638075]; R3HCC1L (IntAct/BioGRID) [PMID 26638075]; RABL2A (IntAct/BioGRID) [PMID 25416956, 31515488, 32296183, 33961781]; RABL2B (IntAct/BioGRID) [PMID 16189514, 28625565, 32296183, 33961781]; RABL6 (IntAct/BioGRID) [PMID 26638075]; RBM15 (BioGRID) [PMID 26638075]; RCOR3 (IntAct/BioGRID) [PMID 26638075]; REL (IntAct/BioGRID) [PMID 25416956, 32296183]; RNH1 (IntAct/BioGRID) [PMID 26638075]; ROBO4 (IntAct/BioGRID) [PMID 32296183]; SCRIB (IntAct/BioGRID) [PMID 26638075]; SCYL3 (IntAct/BioGRID) [PMID 26638075]; SDAD1 (IntAct/BioGRID) [PMID 26638075]; SEC23IP (IntAct/BioGRID) [PMID 26638075]; SENP3 (IntAct/BioGRID) [PMID 32296183]; SERTAD3 (IntAct) [PMID 32296183]; SLTM (IntAct/BioGRID) [PMID 26638075, 33961781].
CEP19 interacts with SMARCAD1 (IntAct/BioGRID) [PMID 26638075, 33961781]; SMCHD1 (BioGRID) [PMID 33961781]; SRGAP2 (IntAct/BioGRID) [PMID 26638075]; SRP72 (IntAct/BioGRID) [PMID 26638075]; SRP9 (IntAct/BioGRID) [PMID 26638075]; SRPK1 (IntAct/BioGRID) [PMID 26638075]; STK24 (IntAct/BioGRID) [PMID 26638075]; STRN4 (IntAct/BioGRID) [PMID 26638075]; SYNE4 (IntAct/BioGRID) [PMID 25416956, 32296183]; TBCE (IntAct/BioGRID) [PMID 26638075]; TNNI1 (IntAct/BioGRID) [PMID 32296183]; TRAIP (IntAct/BioGRID) [PMID 32296183]; TRIP12 (IntAct/BioGRID) [PMID 26638075]; TSPYL2 (IntAct/BioGRID) [PMID 32296183]; TSR1 (IntAct/BioGRID) [PMID 26638075]; TVP23B (IntAct/BioGRID) [PMID 32296183]; TXLNB (IntAct/BioGRID) [PMID 32296183]; UBE2Z (BioGRID) [PMID 33961781]; UNC45A (IntAct/BioGRID) [PMID 26638075]; UPF1 (IntAct/BioGRID) [PMID 26638075]; USP5 (IntAct/BioGRID) [PMID 26638075]; VCP (IntAct/BioGRID) [PMID 25416956, 32296183]; VPS52 (IntAct/BioGRID) [PMID 32296183]; WASF2 (IntAct/BioGRID) [PMID 26638075]; WDR83 (IntAct/BioGRID) [PMID 26638075].
CEP19 interacts with YTHDF1 (BioGRID) [PMID 33961781]; YTHDF2 (IntAct/BioGRID) [PMID 26638075]; YTHDF3 (IntAct/BioGRID) [PMID 26638075]; ZBTB10 (IntAct/BioGRID) [PMID 32296183]; ZBTB14 (IntAct/BioGRID) [PMID 25416956, 32296183]; ZC3H15 (IntAct/BioGRID) [PMID 26638075]; ZFP1 (IntAct/BioGRID) [PMID 32296183]; ZGPAT (BioGRID) [PMID 33961781]; ZNF280C (IntAct/BioGRID) [PMID 26638075]; ZNF420 (IntAct/BioGRID) [PMID 32296183]; ZNF438 (IntAct/BioGRID) [PMID 32296183]; ZNF81 (BioGRID) [PMID 32296183].